microRNA set: primitive streak formation (GO:0090009)
Species: Homo sapiens
Database: miEAA, GO Annotations indirect mature

microRNAs (18):
- hsa-miR-1185-1-3p
- hsa-miR-1185-2-3p
- hsa-miR-124-3p
- hsa-miR-1290
- hsa-miR-141-3p
- hsa-miR-181a-5p
- hsa-miR-187-3p
- hsa-miR-199a-3p
- hsa-miR-200a-3p
- hsa-miR-206
- hsa-miR-219a-5p
- hsa-miR-302c-5p
- hsa-miR-3167
- hsa-miR-335-5p
- hsa-miR-450a-1-3p
- hsa-miR-552-5p
- hsa-miR-6716-5p
- hsa-miR-876-5p
